# RNA transport (GO:0050658)

Organism: Caenorhabditis elegans
Source: WormEnrichr library GO Biological Process GeneRIF
Set type: genes linked to the term through PubMed papers that mention both

Genes (57):
aak-2, acn-1, act-1, amph-1, asm-3, atfs-1, ccm-3, ccz-1, cdc-42, cha-1, clh-1, cnnm-1, cnnm-3, cpl-1, daf-12, dlk-1, erm-1, fpn-1.1, hcp-4, hizr-1, hlh-30, ist-1, let-23, lgg-2, mafr-1,
miro-1, mrp-5, mtcu-1, mtcu-2, mttu-1, nduf-7, npp-20, pdr-1, pgl-1, pgl-3, pmk-3, rab-10, rab-11.1, rab-28, rab-5, ral-1, rei-1, rsd-3, sar-1, sart-3, sec-22, sek-3, sid-1, sid-3, sid-5,
tbc-2, trx-1, unc-17, usip-1, vbh-1, vps-33.1, vps-33.2
